# Inh L1-2 Vip Htr3A (id:282)

Organism: Homo sapiens
Source: Enrichr library HuBMAP ASCT plus B augmented w RNAseq Coexpression
Set type: marker genes of a cell type
Resource: https://hubmapconsortium.github.io/ccf-asct-reporter/

Genes (94):
- IGHGP (immunoglobulin heavy constant gamma P (non-functional))
- IGKV5-2 (immunoglobulin kappa variable 5-2)
- DAZL (deleted in azoospermia like)
- LEFTY1 (left-right determination factor 1)
- NAPSB (napsin B aspartic peptidase (pseudogene))
- SLC7A3 (solute carrier family 7 member 3)
- TCL1A (TCL1 family AKT coactivator A)
- IGHD (immunoglobulin heavy constant delta)
- PACSIN1 (protein kinase C and casein kinase substrate in neurons 1)
- KCNH8 (potassium voltage-gated channel subfamily H member 8)
- LARGE2 (LARGE xylosyl- and glucuronyltransferase 2)
- POU5F1 (POU class 5 homeobox 1)
- SMPDL3B (sphingomyelin phosphodiesterase acid like 3B)
- TNFSF11 (TNF superfamily member 11)
- IDO1 (indoleamine 2,3-dioxygenase 1)
- IFNLR1 (interferon lambda receptor 1)
- TMEM63C (transmembrane protein 63C)
- CARMIL3 (capping protein regulator and myosin 1 linker 3)
- VPREB3 (V-set pre-B cell surrogate light chain 3)
- CACNA2D2 (calcium voltage-gated channel auxiliary subunit alpha2delta 2)
- XKRX (XK related X-linked)
- LCK (LCK proto-oncogene, Src family tyrosine kinase)
- ALPL (alkaline phosphatase, biomineralization associated)
- NLRP7 (NLR family pyrin domain containing 7)
- VRTN (vertebrae development associated)
- IGKV1D-43 (immunoglobulin kappa variable 1D-43)
- NANOGP8 (Nanog homeobox retrogene P8)
- ZSCAN10 (zinc finger and SCAN domain containing 10)
- IGHV5-78 (immunoglobulin heavy variable 5-78 (pseudogene))
- BEND4 (BEN domain containing 4)
- CARMIL2 (capping protein regulator and myosin 1 linker 2)
- CD19 (CD19 molecule)
- IGKV1D-8 (immunoglobulin kappa variable 1D-8)
- EPHX3 (epoxide hydrolase 3)
- BICDL1 (BICD family like cargo adaptor 1)
- MFSD6L (major facilitator superfamily domain containing 6 like)
- DGKK (diacylglycerol kinase kappa)
- IGLV6-57 (immunoglobulin lambda variable 6-57)
- IGKV2D-28 (immunoglobulin kappa variable 2D-28)
- CRIP3 (cysteine rich protein 3)
- RAB11FIP4 (RAB11 family interacting protein 4)
- IGLC6 (immunoglobulin lambda constant 6)
- IGKV2-29 (immunoglobulin kappa variable 2-29)
- CARD11 (caspase recruitment domain family member 11)
- IGKV1-37 (immunoglobulin kappa variable 1-37 (non-functional))
- CR2 (complement C3d receptor 2)
- MS4A1 (membrane spanning 4-domains A1)
- CRYGEP (crystallin gamma E, pseudogene)
- IGKV2D-29 (immunoglobulin kappa variable 2D-29)
- HES3 (hes family bHLH transcription factor 3)
- IGLV2-5 (immunoglobulin lambda variable 2-5 (pseudogene))
- PAX5 (paired box 5)
- FGF4 (fibroblast growth factor 4)
- IGKV1-8 (immunoglobulin kappa variable 1-8)
- ATP12A (ATPase H+/K+ transporting non-gastric alpha2 subunit)
- IGLV4-69 (immunoglobulin lambda variable 4-69)
- L1TD1 (LINE1 type transposase domain containing 1)
- CDX4 (caudal type homeobox 4)
- CD24 (CD24 molecule)
- IGLV7-43 (immunoglobulin lambda variable 7-43)
- IGKV2D-26 (immunoglobulin kappa variable 2D-26)
- BCL11A (BCL11 transcription factor A)
- DLGAP3 (DLG associated protein 3)
- KLK13 (kallikrein related peptidase 13)
- B3GNT7 (UDP-GlcNAc:betaGal beta-1,3-N-acetylglucosaminyltransferase 7)
- MYBPC2 (myosin binding protein C2)
- PNOC (prepronociceptin)
- UTF1 (undifferentiated embryonic cell transcription factor 1)
- TCL1B (TCL1 family AKT coactivator B)
- CDHR1 (cadherin related family member 1)
- IGLC7 (immunoglobulin lambda constant 7)
- MYCL (MYCL proto-oncogene, bHLH transcription factor)
- ECEL1P1 (endothelin converting enzyme like 1 pseudogene 1)
- HTR3A (5-hydroxytryptamine receptor 3A)
- IGLC5 (immunoglobulin lambda constant 5 (pseudogene))
- UCMA (upper zone of growth plate and cartilage matrix associated)
- PPP1R17 (protein phosphatase 1 regulatory subunit 17)
- SEMG1 (semenogelin 1)
- CHST8 (carbohydrate sulfotransferase 8)
- TTC9 (tetratricopeptide repeat domain 9)
- ST14 (ST14 transmembrane serine protease matriptase)
- DTX1 (deltex E3 ubiquitin ligase 1)
- DPEP3 (dipeptidase 3)
- NELL2 (neural EGFL like 2)
- IGKV2-30 (immunoglobulin kappa variable 2-30)
- MYO3A (myosin IIIA)
- IGKV3D-11 (immunoglobulin kappa variable 3D-11)
- TSPAN33 (tetraspanin 33)
- KLHL14 (kelch like family member 14)
- IGHG4 (immunoglobulin heavy constant gamma 4 (G4m marker))
- ALOX5 (arachidonate 5-lipoxygenase)
- OR13A1 (olfactory receptor family 13 subfamily A member 1)
- HLA-DOA (major histocompatibility complex, class II, DO alpha)
- CFAP95 (cilia and flagella associated protein 95)
